microRNA set: CCACCUC
Species: Mus musculus
Database: miEAA, miRBase Seed family mature

microRNAs (1):
mmu-miR-1968-3p
